Organism: Rattus norvegicus
Source: Alliance of Genome Resources disease annotations
Evidence codes: IEA electronic annotation

Associated genes (1):
- Hnrnpu (heterogeneous nuclear ribonucleoprotein U): implicated via orthology, IEA based on HNRNPU (Hsa), Hnrnpu (Mmu)

Disease: developmental and epileptic encephalopathy 54
A developmental and epileptic encephalopathy characterized by delayed psychomotor development, early-onset refractory seizures, and severe intellectual disability that has material basis in heterozygous mutation in the HNRNPU gene on chromosome 1q44.
Identifier: DOID:0080418
Synonyms: DEE54; early infantile epileptic encephalopathy 54; EIEE54
Parent terms: is a early infantile epileptic encephalopathy; is a autosomal dominant disease; is a developmental and epileptic encephalopathy
